Phenotype: cell death: increased (sodium chloride)
Species: Saccharomyces cerevisiae S288C
Database: Saccharomyces Genome Database phenotype annotations
Parent terms: is a cell death: increased

Genes whose perturbation gives this phenotype (1):
- NHA1 (Nha1p): null, classical genetics, increased cell death (PI-positive cells) in the null mutant when treated with increasing concentrati PMID:39245192
